Pain
Homo sapiens, Comparative Toxicogenomics Database

Identifier: MESH:D010146

Therapeutic target genes (23):
- ABCB1A: PMID 28193520
- ALB (albumin): PMID 4126124
- AVP (arginine vasopressin): PMID 2271928, 6094376
- CNR1 (cannabinoid receptor 1): PMID 19193902
- CRH (corticotropin releasing hormone): PMID 16495007
- GRIN1 (glutamate ionotropic receptor NMDA type subunit 1): PMID 18155693
- HCRT (hypocretin neuropeptide precursor): PMID 16202530
- HGF (hepatocyte growth factor): PMID 26000320
- HTR1A (5-hydroxytryptamine receptor 1A): PMID 12595749
- IL1RN (interleukin 1 receptor antagonist): PMID 15317861
- IL2 (interleukin 2): PMID 12421473
- IL33R (interleukin 33 receptor): PMID 40097042
- NPPA (natriuretic peptide A): PMID 13679232
- NPPB (natriuretic peptide B): PMID 27687165
- NPR1 (natriuretic peptide receptor 1): PMID 27687165
- NTSR1 (neurotensin receptor 1): PMID 20727387
- OXT (oxytocin/neurophysin I prepropeptide): PMID 17420069, 6094376
- PENK (proenkephalin): PMID 15833551
- PNOC (prepronociceptin): PMID 19231294
- POMC (proopiomelanocortin): PMID 20084599, 4345333, 6094376
- TRH (thyrotropin releasing hormone): PMID 6409194
- TRPV1 (transient receptor potential cation channel subfamily V member 1): PMID 16996476, 17575321, 20422007, 23006841
- VIP (vasoactive intestinal peptide): PMID 9920454

Marker or mechanism genes (30):
- TNF (tumor necrosis factor): PMID 18582539, 20383154
- BDKRB1 (bradykinin receptor B1): PMID 20152050
- OPRK1 (opioid receptor kappa 1): PMID 9463367
- KNG1 (kininogen 1): PMID 10445233, 10543429, 1281941, 16076651, 20018876
- EDN1 (endothelin 1): PMID 19429182, 20042899
- TRPV1 (transient receptor potential cation channel subfamily V member 1): PMID 16996476, 17575321, 20422007, 23006841
- POMC (proopiomelanocortin): PMID 20084599, 4345333, 6094376
- HRH1 (histamine receptor H1): PMID 12128009, 14569158
- BDKRB2 (bradykinin receptor B2): PMID 20152050
- NRG1 (neuregulin 1): PMID 20561508
- DRD2 (dopamine receptor D2): PMID 15996639
- IFNA2 (interferon alpha 2): PMID 8759893
- CSF3 (colony stimulating factor 3): PMID 10864982, 7541186, 8622042
- AQP1 (aquaporin 1 (Colton blood group)): PMID 20018876
- ADM (adrenomedullin): PMID 17043245
- HOXD1 (homeobox D1): PMID 21151121
- PROKR1 (prokineticin receptor 1): PMID 16793879
- AKT1 (AKT serine/threonine kinase 1): PMID 17084039
- SLC9A1 (solute carrier family 9 member A1): PMID 19248819
- CSF2 (colony stimulating factor 2): PMID 8622042
- COMT (catechol-O-methyltransferase): PMID 20561508
- HTR7 (5-hydroxytryptamine receptor 7): PMID 17600820
- DISC1 (DISC1 scaffold protein): PMID 20561508
- CACNA2D1 (calcium voltage-gated channel auxiliary subunit alpha2delta 1): PMID 17088553
- GCH1 (GTP cyclohydrolase 1): PMID 19081190
- TAC1 (tachykinin precursor 1): PMID 10445233, 7694222
- HTR3B (5-hydroxytryptamine receptor 3B): PMID 17600820
- PLCB1 (phospholipase C beta 1): PMID 16405873
- PDYN (prodynorphin): PMID 17670969, 20068450
- TRPA1 (transient receptor potential cation channel subfamily A member 1): PMID 20601631
